Phenotype: chemical compound accumulation: decreased (selenomethionine)
Species: Saccharomyces cerevisiae S288C
Database: Saccharomyces Genome Database phenotype annotations
Parent terms: is a chemical compound accumulation: decreased

Genes whose perturbation gives this phenotype (1):
- MET17 (bifunctional cysteine synthase/O-acetylhomoserine aminocarboxypropyltransferase MET17): null, classical genetics, dimethyl diselenide (300μM), >10-fold reduction in selenomethionine levels of mutant cells treated with dimethyl diselenide relat PMID:33668124; null, classical genetics, glutathione acid (90μM) | methylseleninic (30μM), >10-fold reduction in selenomethionine levels of mutant cells treated with methylseleninic acid and  PMID:33668124
